Organism: Mus musculus
Source: Enrichr library MGI Mammalian Phenotype Level 4 2024
Set type: genes associated with a phenotype
Resource: http://www.informatics.jax.org/

Genes (13):
- Clcnka (chloride channel, voltage-sensitive Ka)
- Dhx29 (DExH-box helicase 29)
- Kctd1 (potassium channel tetramerisation domain containing 1)
- Mmut (methylmalonyl-Coenzyme A mutase)
- Mrpl51 (mitochondrial ribosomal protein L51)
- Mtss1 (MTSS I-BAR domain containing 1)
- Slc12a1 (solute carrier family 12, member 1)
- Slc12a3 (solute carrier family 12, member 3)
- Slc2a9 (solute carrier family 2 (facilitated glucose transporter), member 9)
- Slc4a11 (solute carrier family 4, sodium bicarbonate transporter-like, member 11)
- Slc5a2 (solute carrier family 5 (sodium/glucose cotransporter), member 2)
- Stk39 (serine/threonine kinase 39)
- Umod (uromodulin)

Set: Increased Urine Magnesium Level MP:0011435
